# DIETHYL ETHER

Organism: Homo sapiens
Source: DSigDB
Evidence: text mining of abstracts

Genes named with it (3):
- BBS9 (Bardet-Biedl syndrome 9): PMID 23559824, 24000746, 23264941, 21340690, 23857143, 23722358
- CFB (complement factor B): PMID 23748416, 24387381, 20533863, 23851320, 22116275
- CXCR1 (C-X-C motif chemokine receptor 1): PMID 22299675, 22733007, 22435791, 23907274, 21116581, 22962021
